Tamias senex: curated Gene Ontology annotations
Source: UniProt-GOA
Evidence codes: ISS sequence or structural similarity

mitochondrial inner membrane (cellular component, GO:0005743)
- MT-CYB (Cytochrome b): located in, ISS
